Gene list: SLC6A1
Species: Homo sapiens
Database: Harmonizome dataset Pathway Commons Protein-Protein Interactions
Description: solute carrier family 6 (neurotransmitter transporter), member 1. The SLC6A1 gene encodes a gamma-aminobutyric acid (GABA) transporter, which removes GABA from the synaptic cleft (Hirunsatit et al., 2009 [PubMed 19077666]).[supplied by OMIM, Jul 2009] (NCBI Entrez Gene Database, 6529)
Link: http://www.ncbi.nlm.nih.gov/gene/6529
Set type: interacting protein
Association: protein-protein associations from low-throughput or high-throughput protein-protein interaction data
Measurement: association by data aggregation

Genes (71):
GPM6A SLC25A12 PRNP COX6A1 NDUFV1 COX5A NEGR1 NDUFB9 GFAP STXBP1 EPB41L3 NEFL ACTN2 CAMK2A SNAP25 GRIN2B GRIN1 SYT2 SYP DPYSL2 AKAP9 LANCL1 HTT UQCRH VDAC3
VDAC1 ALDOC GRIN2A STX1B CD59 STX1A UQCRC2 NDUFB10 FBN2 GRIN2D NPTN RAC1 CNTN1 NDUFA13 OPCML UQCRC1 GNB1 NDUFS5 TPP1 CNP SIRPA DLG4 SEPTIN7 COX6C CYC1
YWHAG GRIN2C COX6B1 NDUFA9 CA4 NDUFS1 NDUFS3 GNAO1 COX5B CLTC THY1 VDAC2 PLP1 GNAZ CAMK2G CAMK2B DIRAS2 GNB2 CAMK2D NTM BASP1
